Organism: Homo sapiens
Source: ChEA3 tissue library, brain
Content: genes co-expressed with the factor in samples of this tissue

Co-expressed genes (300):
SLIT2, MLLT11, NREP, IDH1, TUBA1A, ISL1, MEIS1, DPYSL2, CSNK1A1, FDFT1, STMN1, NRP1, DDX5, MMP16, ZEB1, PSMB5, AKR1C5P, RP11-526A4.1, ANXA2P2, FABP5P7, ST6GALNAC5, UBE2G1, EPCIP, HMGB3P23, PPP1R11P1,
RP11-74B21.1, ZNF286A, TRIB2, TMSB10P1, TMCC1, SNRPGP10, CALM2, THRAP3, CRISP1, LDHB, BAZ2B, BZW1, GART, ASXL3, WDR95P, OR51A5P, HACD3, AC011043.1, TECRL, SEMA6D, DYNLT1, RAET1K, XRCC5, C6orf62, RP5-884C9.3,
RUNX1T1, SARNP, RPSAP65, MAP1B, MMADHC, IARS1, AQR, SET, PSPHP1, AC009474.2, PPIP5K2, RBP1, ADAMTS3, ADNP, RDH16, SNCAIP, RHOJ, VDAC3, RP11-203I2.2, RASSF9, HSPE1-MOB4, EIF4E, SLC5A7, PATE4, LIX1,
MRPS31P5, TGFBR1, AC004824.1, AC004824.2, RBPJ, LSM12, CLEC17A, SDCBP, FTLP19, STMN2, AL355480.3, OCIAD2, SULT1C5P, PSMA6, POGLUT1, LDHAL6CP, CNOT9, ETV4, AC131263.1, CKAP5, PSMB6, DCX, VPS35, AC097721.1, SYCP1,
ADAMTS16, SQLE, IGDCC4, CABP2, MLLT3, CHP1, PTPRZ1, TP53BP1, PRKD3, DEDD, SRIP3, NHSL1, TUBB, ZFAND6, SRSF6, GRAMD4P2, SRP9, PTEN, GDI2, SFTPB, FBXO3, FABP7, ACTG1P23, TMSB4XP2, PABPC1P9,
FDPS, PTN, RP11-153M7.3, RIMOC1, DUSP6, FAM110B, DCTN4, GUSBP2, HTRA4, RBM4, PAICS, RP11-15B24.5, B3GALT1, KLHL13, HOXB5, POF1B, FNBP1L, ANXA2P1, ULBP1, COX7B, ERVMER34-1, CDC42, STARD3NL, ZNF436, CA12,
RP11-515E23.1, LRRN3, SPANXN3, MTF2, CHURC1-FNTB, ZNF43, ROBO1, PLPPR1, RND3, ANXA2, RP11-465B22.3, IL21, PTGFRN, EFCAB3, MRPS31P4, RP11-374M1.9, ANKRD10, RP1-76C18.1, ZNF410, ELOVL2, MAGEB16, PCDHB2, PAPSS1, KLHDC8A, SFMBT2,
TMEM33, ZFP82, PAFAH1B2, RP11-311B14.1, ANKFN1, GNAI3, VNN3P, CMTR2, SLC44A5, TMEM41B, ADAM9, ULK4P2, PBRM1, AC083899.3, SLC35F1, HAUS6, TRAPPC4, ABCA1, GNAT3, RP11-815I9.5, ZPBP2, ANKLE1, PSMA2, ARHGAP28, TMC3,
ZNF791, RP11-206L10.8, ALPK1, GOLGA2P11, RGS13, SOX4, TOX3, DYNAP, CBX5, HMGCS1, TASOR, TPI1P1, CAPZA1, SOX6, ANAPC13, MORF4L1, ZC2HC1A, OR9P1P, MMD, SLC22A16, RP11-79D8.2, GTF2B, PXYLP1, SP4, NUDT3,
ORC3, PON2, FAM111A, GPC6, TCF12, IQCF3, RARS2, ZNF681, EIF6, COPB1, NKX2-3, PSMB1, YIPF1, MAGED2, RAB2B, SCN9A, NKAIN3, PHOX2B, COMMD3-BMI1, SEC31A, RP11-1217F2.9, ACVR2A, ASB4, SRGAP2C, NIBAN3,
RP11-453N18.1, PRDM7, OR10A4, C5orf22, CSNK1G2P1, ZNF124, MRPL50, LBH, HMGB1, RFX3, MFHAS1, RBBP4, GLYAT, ATG12, XPR1, MAPK1IP1L, ST8SIA4, AC022182.2, NAT16, QARS, APOH, EEF1A1P5, FER1L5, BAZ1A, CREB1,
CORO1C, PRELID3B, SSR1, IFT81, SOX9, ARHGAP36, CDH6, CCL28, SRPRB, H2AZ1, PHIP, SMARCAD1, MGAT4D, TMBIM6, ZNF677, PIGU, ZNF146, TPI1, RP11-66N11.6, SRSF3, POTEC, FASTKD2, RP11-644F5.15, ZNF22, AASDHPPT

Transcription factor: SMAD1 (SMAD family member 1)
